Relations of Homo sapiens ZNF541 in curated interaction databases, through Pathway Commons

ZNF541 interacts with AJUBA (IntAct/BioGRID) [PMID 32296183]; MYC (IntAct) [PMID 21150319]; TRIP6 (IntAct/BioGRID) [PMID 32296183].
ZNF541 is in a complex with DNTTIP1 (CORUM) [PMID 21573134]; HDAC1 (CORUM) [PMID 21573134]; HDAC2 (CORUM) [PMID 21573134].